Organism: Saccharomyces cerevisiae S288C
Source: Gene Ontology annotations
Aspect: molecular function
Evidence codes: EXP inferred from experiment; IBA biological aspect of ancestor; IDA direct assay; IEA electronic annotation; RCA reviewed computational analysis

Genes annotated directly (2):
- BTS1 (farnesyltranstransferase): enables, IEA
- ERG20: enables, IDA PMID:2681213; EXP PMID:8096487; IEA; IBA; 3 more

GO term: dimethylallyltranstransferase activity
Catalysis of the reaction: dimethylallyl diphosphate + isopentenyl diphosphate = (2E)-geranyl diphosphate + diphosphate.
Identifier: GO:0004161
Synonyms: dimethylallyltransferase activity; geranyl diphosphate synthase activity
Parent terms: is a prenyl diphosphate synthase activity
